Organism: Rattus norvegicus
Source: Alliance of Genome Resources disease annotations
Evidence codes: IEA electronic annotation; IEP expression pattern

Associated genes (20):
- Cdkn1a (cyclin-dependent kinase inhibitor 1A): implicated via orthology, IEA based on CDKN1A (Hsa)
- Acsm3 (acyl-CoA synthetase medium-chain family member 3): marker, IEP PMID:17102796
- Myoc (myocilin): marker, IEP PMID:17102796 | implicated via orthology, IEA based on MYOC (Hsa)
- Fas (Fas cell surface death receptor): marker, IEP PMID:17045251
- Opa1 (OPA1, mitochondrial dynamin like GTPase): marker, IEP PMID:21220562
- Mmp9 (matrix metallopeptidase 9): marker, IEP PMID:19575923
- Cryba1 (crystallin, beta A1): marker, IEP PMID:17102796
- C1qb (complement C1q B chain): marker, IEP PMID:16677633 | marker via orthology, IEA based on C1QB (Hsa)
- Mmp1 (matrix metallopeptidase 1): implicated via orthology, IEA based on MMP1 (Hsa)
- Sod1 (superoxide dismutase 1): marker, IEP PMID:18626730
- Shh (sonic hedgehog signaling molecule): marker, IEP PMID:20071678
- Bcl2l1 (Bcl2-like 1): marker, IEP PMID:17640403
- Tpi1 (triosephosphate isomerase 1): marker, IEP PMID:18626730
- Smo (smoothened, frizzled class receptor): marker, IEP PMID:20071678
- Mmp2 (matrix metallopeptidase 2): marker, IEP PMID:19575923
- Mmp1b (matrix metallopeptidase 1b (interstitial collagenase)): implicated via orthology, IEA based on MMP1 (Hsa)
- Cryaa (crystallin, alpha A): marker, IEP PMID:18626730
- Apoa1 (apolipoprotein A1): marker, IEP PMID:18626730
- Gli1 (GLI family zinc finger 1): marker, IEP PMID:20071678
- C3 (complement C3): marker, IEP PMID:16677633 | marker via orthology, IEA based on C3 (Hsa)

Further genes annotated to more specific terms (128):
Ace2, Acvr1, Adipoq, Adrb1, Adrb2, Afap1, Ago2, Anapc2, Anxa3, Apoa4, Apoc3, Apoe, Asb10, Atf2, Bad, Bax, Bcl2, Bdnf, Becn1, Bex3, Cat, Cav1, Cav2, Ccnd2, Ccr5,
Cdk7, Cdkn1b, Cdkn2b, Cfh, Clu, Cntf, Col18a1, Col6a3, Crp, Cyp1b1, Edn1, Eef2, Efemp1, Eln, Epo, Epor, Esr2, Fbn1, Foxc1, Foxd3, Gem, Glul, Gmds, Gpnmb, Gstm1,
Gstm2, Gstt1, Gucy1a1, Hdac1, Hdac1l, Heph, Hgf, Hnf4a, Hspd1, Id1, Il10, Il2, Il6, Jun, Lamb2, Lgr4, Lingo1, Loxl1, Lrp2, Ltbp2, Lyst, Map1lc3a, Mas1, Mbl2, Meis2,
Mettl23, Mir145, Mir200c, Mthfr, Muc5ac, Myrf, Nefh, Ngf, Ngfr, Nmnat3, Nos3, Ntf4, Ntm, Ntrk1, Ntrk2, Ogg1, Optn, Pax6, Pbx1, Pitx2, Pon1, Prss56, Ptgs1, Ptpn11, Rftn1,
RT1-B, RT1-Bb, RT1-Db1, RT1-Db2, Sbf2, Selenbp1, Serpine1, Sh3pxd2b, Slc1a1, Slc1a3, Slc4a4, Sncg, Sod2, Sqstm1, Stra6, Tap1, Tbk1, Tek, Tfap2b, Thbs1, Tlr4, Tnf, Tp53, Txn1, Txnip,
Tyr, Vegfa, Wdr36

Disease: ocular hypertension
An eye disease that is characterized by elevated intraocular pressure in the absence of optic nerve damage or visual field loss.
Identifier: DOID:9282
Synonyms: ocular hypertensions; Suspect Glaucoma; suspect glaucomas
Parent terms: is a eye disease
Child terms with annotated genes: glaucoma (136)
